Maximal Midexpiratory Flow Rate
Homo sapiens, Enrichr library PhenGenI Association 2021

Set type: genes mapped to variants associated with a trait
Resource: https://www.ncbi.nlm.nih.gov/gap/phegeni

Genes (71):
- ABCC9 (ATP binding cassette subfamily C member 9)
- ADORA2B (adenosine A2b receptor)
- ARL2BPP6 (ARF like GTPase 2 binding protein pseudogene 6)
- ATXN7 (ataxin 7)
- BRIP1 (BRCA1 interacting DNA helicase 1)
- CNTN5 (contactin 5)
- CNTNAP5 (contactin associated protein family member 5)
- CYB5AP5 (cytochrome b5 type A pseudogene 5)
- DNMT3AP1 (DNA methyltransferase 3A pseudogene 1)
- DNMT3B (DNA methyltransferase 3 beta)
- DRD1 (dopamine receptor D1)
- ETAA1 (ETAA1 activator of ATR kinase)
- FJX1 (four-jointed box kinase 1)
- GALNT15 (polypeptide N-acetylgalactosaminyltransferase 15)
- GOT2P1 (GOT2 pseudogene 1)
- GRID1-AS1 (GRID1 antisense RNA 1)
- HMGN1P22 (high mobility group nucleosome binding domain 1 pseudogene 22)
- IGSF1 (immunoglobulin superfamily member 1)
- IGSF11 (immunoglobulin superfamily member 11)
- IMPDH1P8 (inosine monophosphate dehydrogenase 1 pseudogene 8)
- ISCA1P2 (iron-sulfur cluster assembly 1 pseudogene 2)
- KATNBL1P4 (katanin regulatory subunit B1 like 1 pseudogene 4)
- KCNH5 (potassium voltage-gated channel subfamily H member 5)
- KIT (KIT proto-oncogene, receptor tyrosine kinase)
- KRT8P11 (keratin 8 pseudogene 11)
- KYAT3 (kynurenine aminotransferase 3)
- LINC01492 (long independently transcribed non-coding RNA 1492)
- LIPF (lipase F, gastric type)
- LMCD1-AS1 (LMCD1 antisense RNA 1)
- LRATD1 (LRAT domain containing 1)
- MED12L (mediator complex subunit 12L)
- MEIS3P1 (Meis homeobox 3 pseudogene 1)
- MGC12916 (uncharacterized protein MGC12916)
- MICAL3 (microtubule associated monooxygenase, calponin and LIM domain containing 3)
- MIR548AG1 (microRNA 548ag-1)
- MTUS2 (microtubule associated scaffold protein 2)
- MYO16 (myosin XVI)
- NBAS (NBAS subunit of NRZ tethering complex)
- OCA2 (OCA2 melanosomal transmembrane protein)
- OR11N1P (olfactory receptor family 11 subfamily N member 1 pseudogene)
- OR7K1P (olfactory receptor family 7 subfamily K member 1 pseudogene)
- PABPC4L (poly(A) binding protein cytoplasmic 4 like)
- PAMR1 (peptidase domain containing associated with muscle regeneration 1)
- PCDH10 (protocadherin 10)
- PKN2-AS1 (PKN2 antisense RNA 1)
- PPM1A (protein phosphatase, Mg2+/Mn2+ dependent 1A)
- PTPRD (protein tyrosine phosphatase receptor type D)
- RAB4A (RAB4A, member RAS oncogene family)
- RBM8B (RNA binding motif protein 8B (pseudogene))
- RNA5SP347 (RNA, 5S ribosomal pseudogene 347)
- RNY5P4 (RNY5 pseudogene 4)
- RPL21P75 (ribosomal protein L21 pseudogene 75)
- RPL38P3 (RPL38 pseudogene 3)
- RPS17P11 (ribosomal protein S17 pseudogene 11)
- RPS18P12 (ribosomal protein S18 pseudogene 12)
- RPS3AP5 (RPS3A pseudogene 5)
- RPS6KA2 (ribosomal protein S6 kinase A2)
- RPSAP20 (ribosomal protein SA pseudogene 20)
- SAMD4A (sterile alpha motif domain containing 4A)
- SEC61B (SEC61 translocon subunit beta)
- SEPTIN7 (septin 7)
- SEPTIN7P3 (septin 7 pseudogene 3)
- SGCD (sarcoglycan delta)
- SRIP1 (sorcin pseudogene 1)
- TCF12 (transcription factor 12)
- TMEM196 (transmembrane protein 196)
- TSN (translin)
- TUBGCP6 (tubulin gamma complex component 6)
- ZBED5-AS1 (ZBED5 antisense RNA 1)
- ZNF607 (zinc finger protein 607)
- ZSWIM5P3 (zinc finger SWIM-type containing 5 pseudogene 3)
